Organism: Xenopus laevis
Source: Alliance of Genome Resources disease annotations
Evidence codes: IEA electronic annotation

Associated genes (2):
- myh9.L (myosin heavy chain 9 L homeolog): implicated via orthology, IEA based on MYH9 (Hsa)
- myh9.S (myosin heavy chain 9 S homeolog): implicated via orthology, IEA based on MYH9 (Hsa)

Disease: MYH-9 related disease
A blood platelet disease that has material basis in mutations in the MYH9 gene. It is characterized by thrombocytopenia, enlarged platelets, sensorineural hearing loss and presenile cataract.
Identifier: DOID:0060651
Synonyms: Alport syndrome with leukocyte inclusions and macrothrombocytopenia; Alport syndrome with macrothrombocytopenia; APSM; autosomal dominant MYH9 spectrum disorders; BDPLT6; bleeding disorder, platelet-type, 6
Parent terms: is a sensorineural hearing loss; is a thrombocytopenia; is a blood platelet disease
Child terms with annotated genes: autosomal dominant nonsyndromic deafness 17 (2)
